# Purine metabolism

Organism: Homo sapiens
Source: Harmonizome dataset WikiPathways Pathways 2024
Set type: pathway
Association: protein-pathway associations from curated pathways
Measurement: association by literature curation

Genes (13):
ADA ADSL ADSS2 AMPD1 APRT ATIC DGUOK HPRT1 IMPDH1 ITPA PNP PRPS1 XDH

Link: https://www.wikipathways.org/pathways/WP4792.html
